# mitochondrial membrane fission

Organism: Xenopus tropicalis
Source: Gene Ontology annotations
Aspect: biological process
Evidence codes: IEA electronic annotation

A process that is carried out at the cellular level which results in the separation of a single continuous mitochondrial membrane into two membranes and contributes to mitochondrial fission.

Genes annotated directly (1):
- slc25a46 (solute carrier family 25 member 46): acts upstream of or within, IEA

Identifier: GO:0090149
Synonyms: membrane fission involved in mitochondrial fission; mitochondrial membrane scission
Parent terms: is a membrane fission; part of mitochondrial fission
